Organism: Caenorhabditis elegans
Source: WormEnrichr library Anatomic Associations WormBase 2018
Set type: genes associated with an anatomical structure

Genes (44):
- aex-2 (G-protein coupled receptor aex-2)
- anmt-2 (Nicotinamide N-methyltransferase)
- cbs-1 (Cystathionine beta-synthase cbs-1)
- cdr-4 (CaDmium Responsive)
- cfi-1 (AT-rich interactive domain-containing protein cfi-1)
- cua-1 (P-type Cu(+) transporter)
- daf-12 (Nuclear hormone receptor HR3;Nuclear hormone receptor family member daf-12)
- eat-20 (Abnormal pharyngeal pumping eat-20)
- eat-5 (Innexin eat-5)
- efn-2 (Ephrin RBD domain-containing protein)
- elt-4 (putative transcription factor elt-4)
- F01F1.2 (COX assembly mitochondrial protein)
- F54C9.7 (uncharacterized protein)
- gap-2 (Ras GTPase-activating protein gap-2)
- gly-11 (Putative polypeptide N-acetylgalactosaminyltransferase 11)
- grl-11 (Ground-like domain-containing protein)
- idpb-1 (Intrinsically Disordered Protein, class B)
- inx-10 (Innexin;Innexin-10)
- inx-11 (Innexin;Innexin-11)
- inx-14 (Innexin-14)
- inx-2 (Innexin-2)
- inx-3 (Innexin-3)
- inx-6 (Innexin-6)
- inx-7 (Innexin;Innexin-7)
- inx-8 (Innexin-8)
- inx-9 (Innexin)
- itr-1 (Inositol 1,4,5-trisphosphate receptor itr-1)
- K05B2.2 (RAB6-interacting golgin;Ras-associating domain-containing protein)
- lam-3 (Laminin subunit alpha lam-3)
- let-60 (Ras protein let-60)
- lev-11 (Levamisole resistant protein 11;Tropomyosin;Tropomyosin isoforms a/b/d/f;Tropomyosin isoforms c/e)
- nas-15 (Zinc metalloproteinase nas-15)
- nlp-8 (SFDRMGGTEFGLM)
- oig-4 (Immunoglobulin domain-containing protein oig-4)
- ooc-5 (Torsin-like protein)
- pnc-1 (nicotinamidase)
- R05G6.10 (Ras-GEF domain-containing family member 1B;Ras-GEF domain-containing protein)
- sap-49 (Splicing factor 3B subunit 4)
- ser-2 (G-protein coupled receptors family 1 profile domain-containing protein;Tyramine receptor Ser-2)
- smp-2 (Sema domain-containing protein)
- srab-4 (Serpentine Receptor, class AB (Class A-like))
- sulp-3 (Sulfate permease family protein 3)
- sup-37 (C2H2-type domain-containing protein)
- W05B10.4 (Ras-associating domain-containing protein)

Set: pm6(WBbt:0003724)
